Organism: Homo sapiens
Source: Harmonizome dataset HMDB Metabolites of Enzymes
Set type: metabolite
Association: protein-metabolite associations by manual literature curation
Measurement: association by literature curation

Genes (34):
- MGLL (monoglyceride lipase)
- SLC27A1 (solute carrier family 27 member 1)
- PNLIPRP2 (pancreatic lipase related protein 2 (gene/pseudogene))
- P4HB (prolyl 4-hydroxylase subunit beta)
- APOC3 (apolipoprotein C3)
- CES1 (carboxylesterase 1)
- CPT1A (carnitine palmitoyltransferase 1A)
- APOA5 (apolipoprotein A5)
- PNLIP (pancreatic lipase)
- LIPE (lipase E, hormone sensitive type)
- PNLIPRP1 (pancreatic lipase related protein 1)
- LPL (lipoprotein lipase)
- DGAT2 (diacylglycerol O-acyltransferase 2)
- MTTP (microsomal triglyceride transfer protein)
- PNPLA4 (patatin like domain 4, phospholipase and triacylglycerol lipase)
- CETP (cholesteryl ester transfer protein)
- PLB1 (phospholipase B1)
- APOB (apolipoprotein B)
- MOGAT1 (monoacylglycerol O-acyltransferase 1)
- APOA1 (apolipoprotein A1)
- LIPF (lipase F, gastric type)
- CPT1B (carnitine palmitoyltransferase 1B)
- CD36 (CD36 molecule (CD36 blood group))
- MOGAT3 (monoacylglycerol O-acyltransferase 3)
- PNPLA3 (patatin like domain 3, 1-acylglycerol-3-phosphate O-acyltransferase)
- LIPA (lipase A, lysosomal acid type)
- CEL (carboxyl ester lipase)
- LIPG (lipase G, endothelial type)
- CPT2 (carnitine palmitoyltransferase 2)
- LIPC (lipase C, hepatic type)
- APOE (apolipoprotein E)
- APOA4 (apolipoprotein A4)
- DGAT1 (diacylglycerol O-acyltransferase 1)
- MOGAT2 (monoacylglycerol O-acyltransferase 2)

Set: TG(18:0/20:3n6/22:2(13Z,16Z))
Link: http://www.hmdb.ca/metabolites/HMDB45171
